Organism: Homo sapiens
Source: Harmonizome dataset GeneRIF Biological Term Annotations
Set type: biological term
Association: gene-biological term associations from literature-supported statements describing functions of genes
Measurement: association by literature curation

Genes (29):
CYP19A1, NTRK2, BCL2, STAT3, PGP, GFRA1, GCLC, TNRC6A, SP1, NR3C1, ESR1, SGMS1, SPHK1, UGCG, FGF7, GSDME, AGO2, ABCB1, BDNF, RELA, SRC, IL4, ESR2, NTF4, SFRP4,
GDNF, TP53, SMPD3, PRDX4

Set: gcs
